Organism: Homo sapiens
Source: Harmonizome dataset Reactome Pathways 2024
Set type: pathway
Association: protein-pathway associations from curated pathways
Measurement: association by literature curation

Genes (28):
BDP1, BRF2, CRCP, POLR1C, POLR1D, POLR2E, POLR2F, POLR2H, POLR2K, POLR2L, POLR3A, POLR3B, POLR3C, POLR3D, POLR3E, POLR3F, POLR3G, POLR3GL, POLR3H, POLR3K, POU2F1, SNAPC1, SNAPC2, SNAPC3, SNAPC4,
SNAPC5, TBP, ZNF143

Gene list: RNA Polymerase III Transcription Initiation From Type 3 Promoter
Link: https://reactome.org/PathwayBrowser/#/R-HSA-76071
